# BL1846 (IGBP1)

Organism: Homo sapiens
Source: Harmonizome dataset NURSA Protein Complexes
Set type: protein complex
Association: protein-protein complex associations by identification of protein in complex recovered using IP-MS
Measurement: protein complex by immuno-precipitation followed by mass spectrometry

Genes (58):
CCT5 PPP4C DES HSP90AA1 PPP6C CUL5 HSP90AB1 HSPA8 HSPA1L PRPH CCT2 RCOR1 HSPA5 RAB33B VIM DNHD1 SLC8A1 PCBP1 TUBB4B SYCP2L EIF3C MGA PCBP2 EEF1A2 KARS1
ALX1 FHL3 CIT TUBA4A CCT8 GCN1 CMAS HSPA6 TUBA1C HSPB1 EIF4A2 EEF1A1 TUBB TUBB2A TUBB6 TCP1 RAD51 MTCL1 CCT3 IGBP1 DNAJA1 DCD CCT6A HSPA2 HDAC1
UBA52 CCT4 PPP2CB TUBA3E CCT7 KDM1A HSPA1B ATG16L1
